Disease: congenital myopathy 29
Species: Homo sapiens
Database: Alliance of Genome Resources disease annotations
Description: A congenital myopathy characterized by hypotonia, distal joint contractures, and early respiratory and feeding difficulties that has material basis in homozygous or compound heterozygous mutation in the dystonin gene on chromosome 6p12.
Identifier: DOID:0061260
Synonyms: congenital myopathy 28 with contractures; congenital myopathy 29 with contractures
Parent terms: is a autosomal recessive disease; is a congenital myopathy
Evidence codes: IAGP association of genotype and phenotype

Associated genes (1):
- DST (dystonin): implicated, IAGP
